TP63 (tumor protein p63) (part 4 of 5)
Homo sapiens, TFLink, small- and large-scale evidence

Targets, continued:
PHACTR2, PHACTR3, PHACTR4, PHAF1, PHAX, PHB2, PHC1, PHC2, PHC3, PHETA1, PHETA2, PHF1, PHF10, PHF11, PHF12, PHF13, PHF14, PHF19, PHF2, PHF20, PHF20L1, PHF21A, PHF21B, PHF23, PHF24,
PHF3, PHF5A, PHF6, PHF7, PHF8, PHGDH, PHIP, PHKA2, PHKB, PHKG1, PHKG2, PHLDA1, PHLDA2, PHLDA3, PHLDB1, PHLDB2, PHLDB3, PHLPP1, PHLPP2, PHOSPHO1, PHOSPHO2, PHOX2A, PHPT1, PHRF1, PHTF2,
PHYH, PHYHD1, PHYHIP, PHYHIPL, PHYKPL, PI16, PI4K2A, PI4K2B, PI4KA, PI4KB, PIANP, PIAS1, PIAS2, PIAS3, PIAS4, PIBF1, PICALM, PICK1, PID1, PIDD1, PIERCE1, PIERCE2, PIEZO1, PIEZO2, PIF1,
PIGA, PIGB, PIGBOS1, PIGC, PIGF, PIGG, PIGH, PIGK, PIGL, PIGM, PIGN, PIGO, PIGP, PIGQ, PIGR, PIGS, PIGT, PIGU, PIGV, PIGW, PIGX, PIGY, PIGZ, PIH1D1, PIH1D2,
PIK3AP1, PIK3C2A, PIK3C2B, PIK3C2G, PIK3C3, PIK3CA, PIK3CB, PIK3CD, PIK3IP1, PIK3R1, PIK3R2, PIK3R3, PIK3R4, PIK3R5, PIKFYVE, PILRA, PILRB, PIM1, PIM3, PIMREG, PIN1, PINK1, PINLYP, PINX1, PIP4K2A,
PIP4K2B, PIP4K2C, PIP4P1, PIP4P2, PIP5K1A, PIP5K1B, PIP5K1C, PIP5KL1, PIPOX, PISD, PITHD1, PITPNA, PITPNB, PITPNC1, PITPNM1, PITPNM2, PITPNM3, PITRM1, PITX1, PITX2, PITX3, PIWIL1, PIWIL2, PIWIL4, PJA2,
PJVK, PKD1, PKD1L1, PKD1L2, PKD2, PKD2L2, PKHD1L1, PKIA, PKIG, PKLR, PKM, PKMYT1, PKN1, PKN2, PKN3, PKNOX1, PKNOX2, PKP1, PKP2, PKP3, PKP4, PLA1A, PLA2G12A, PLA2G15, PLA2G2E,
PLA2G2F, PLA2G3, PLA2G4B, PLA2G4C, PLA2G4D, PLA2G4E, PLA2G4F, PLA2G6, PLA2R1, PLAA, PLAAT1, PLAAT2, PLAAT3, PLAAT4, PLAAT5, PLAC1, PLAC8, PLAC9, PLAG1, PLAGL1, PLAGL2, PLAT, PLAU, PLAUR, PLB1,
PLBD1, PLBD2, PLCB1, PLCB2, PLCB3, PLCB4, PLCD1, PLCD3, PLCD4, PLCE1, PLCG1, PLCG2, PLCH1, PLCH2, PLCL1, PLCL2, PLCXD1, PLCXD2, PLCXD3, PLCZ1, PLD1, PLD2, PLD3, PLD4, PLD5,
PLD6, PLEC, PLEK2, PLEKHA1, PLEKHA2, PLEKHA3, PLEKHA4, PLEKHA5, PLEKHA6, PLEKHA7, PLEKHA8, PLEKHB1, PLEKHB2, PLEKHD1, PLEKHF1, PLEKHF2, PLEKHG1, PLEKHG2, PLEKHG3, PLEKHG4, PLEKHG4B, PLEKHG5, PLEKHG6, PLEKHH1, PLEKHH2,
PLEKHH3, PLEKHJ1, PLEKHM1, PLEKHM2, PLEKHM3, PLEKHN1, PLEKHO1, PLEKHO2, PLEKHS1, PLGRKT, PLIN1, PLIN2, PLIN3, PLIN4, PLIN5, PLK1, PLK2, PLK3, PLK4, PLK5, PLLP, PLOD1, PLOD2, PLOD3, PLP1,
PLP2, PLPBP, PLPP1, PLPP2, PLPP3, PLPP4, PLPP5, PLPP6, PLPP7, PLPPR2, PLPPR3, PLPPR4, PLPPR5, PLRG1, PLS1, PLS3, PLSCR1, PLSCR2, PLSCR3, PLSCR4, PLSCR5, PLTP, PLXDC1, PLXDC2, PLXNA1,
PLXNA2, PLXNA3, PLXNA4, PLXNB1, PLXNB2, PLXNB3, PLXNC1, PLXND1, PM20D2, PMAIP1, PMEL, PMEPA1, PMF1, PMFBP1, PMIS2, PML, PMM1, PMM2, PMP2, PMP22, PMPCA, PMPCB, PMS1, PMS2, PMVK,
PNCK, PNKD, PNKP, PNLDC1, PNLIPRP2, PNMA1, PNMA2, PNMA3, PNMA5, PNMA8A, PNMA8B, PNMA8C, PNMT, PNN, PNO1, PNOC, PNP, PNPLA1, PNPLA2, PNPLA3, PNPLA4, PNPLA5, PNPLA6, PNPLA7, PNPLA8,
PNPO, PNPT1, PNRC1, PNRC2, POC1A, POC1B, POC1B-GALNT4, POC5, PODN, PODNL1, PODXL, PODXL2, POF1B, POFUT1, POFUT2, POFUT3, POFUT4, POGK, POGLUT1, POGLUT2, POGLUT3, POGZ, POLA1, POLA2, POLB,
POLD1, POLD2, POLD3, POLD4, POLDIP2, POLDIP3, POLE, POLE2, POLE3, POLE4, POLG, POLG2, POLH, POLI, POLK, POLL, POLM, POLN, POLQ, POLR1A, POLR1B, POLR1C, POLR1D, POLR1E, POLR1G,
POLR1H, POLR2A, POLR2B, POLR2D, POLR2E, POLR2F, POLR2G, POLR2H, POLR2I, POLR2J3, POLR2K, POLR2L, POLR2M, POLR3A, POLR3B, POLR3C, POLR3D, POLR3E, POLR3F, POLR3G, POLR3GL, POLR3H, POLR3K, POLRMT, POM121,
POM121C, POM121L12, POM121L2, POMC, POMGNT1, POMGNT2, POMK, POMP, POMT1, POMT2, POMZP3, PON1, PON2, PON3, POP1, POP4, POP5, POP7, POPDC1, POPDC2, POPDC3, POR, PORCN, POSTN, POT1,
POTEF, POTEH, POU2AF1, POU2AF2, POU2AF3, POU2F1, POU2F2, POU2F3, POU3F1, POU3F2, POU3F3, POU4F1, POU4F2, POU4F3, POU5F1, POU6F1, POU6F2, PP2D1, PPA1, PPA2, PPAN, PPARA, PPARD, PPARG, PPARGC1A,
PPARGC1B, PPAT, PPBP, PPCDC, PPCS, PPDPF, PPEF2, PPFIA1, PPFIA2, PPFIA3, PPFIA4, PPFIBP1, PPFIBP2, PPHLN1, PPIA, PPIB, PPIC, PPID, PPIE, PPIF, PPIG, PPIH, PPIL1, PPIL2, PPIL3,
PPIL4, PPIL6, PPIP5K2, PPL, PPM1A, PPM1B, PPM1D, PPM1F, PPM1G, PPM1H, PPM1J, PPM1K, PPM1L, PPM1M, PPM1N, PPME1, PPOX, PPP1CA, PPP1CB, PPP1CC, PPP1R10, PPP1R11, PPP1R12A, PPP1R12B, PPP1R12C,
PPP1R13B, PPP1R13L, PPP1R14A, PPP1R14B, PPP1R14C, PPP1R15A, PPP1R15B, PPP1R16A, PPP1R16B, PPP1R18, PPP1R1A, PPP1R1B, PPP1R1C, PPP1R2, PPP1R21, PPP1R26, PPP1R35, PPP1R36, PPP1R37, PPP1R3B, PPP1R3C, PPP1R3D, PPP1R3E, PPP1R3F, PPP1R3G,
PPP1R42, PPP1R7, PPP1R8, PPP1R9A, PPP1R9B, PPP2CA, PPP2CB, PPP2R1A, PPP2R1B, PPP2R2A, PPP2R2B, PPP2R2C, PPP2R2D, PPP2R3A, PPP2R3B, PPP2R3C, PPP2R5A, PPP2R5B, PPP2R5C, PPP2R5D, PPP2R5E, PPP3CA, PPP3CB, PPP3CC, PPP3R1,
PPP3R2, PPP4C, PPP4R1, PPP4R2, PPP4R3A, PPP4R3B, PPP4R4, PPP5C, PPP5D1P, PPP6C, PPP6R1, PPP6R2, PPP6R3, PPRC1, PPT1, PPT2, PPTC7, PPY, PRAC1, PRAC2, PRADC1, PRAF2, PRAG1, PRAME, PRAP1,
PRC1, PRCC, PRCD, PRCP, PRDM1, PRDM10, PRDM11, PRDM12, PRDM13, PRDM14, PRDM15, PRDM16, PRDM2, PRDM4, PRDM5, PRDM6, PRDM8, PRDX1, PRDX2, PRDX3, PRDX4, PRDX5, PRDX6, PREB, PRELID1,
PRELID2, PRELID3A, PRELID3B, PRELP, PREP, PREPL, PREX1, PREX2, PRF1, PRG3, PRH1, PRICKLE1, PRICKLE2, PRICKLE3, PRICKLE4, PRIM1, PRIM2, PRIMA1, PRIMPOL, PRKAA1, PRKAA2, PRKAB1, PRKAB2, PRKACA, PRKACB,
PRKAG1, PRKAG2, PRKAG3, PRKAR1A, PRKAR1B, PRKAR2A, PRKAR2B, PRKCA, PRKCB, PRKCD, PRKCE, PRKCG, PRKCH, PRKCI, PRKCQ, PRKCSH, PRKCZ, PRKD1, PRKD2, PRKD3, PRKDC, PRKG1, PRKG2, PRKN, PRKRA,
PRKRIP1, PRKX, PRLH, PRLHR, PRLR, PRM1, PRM2, PRM3, PRMT1, PRMT2, PRMT2IP, PRMT3, PRMT5, PRMT7, PRMT8, PRMT9, PRNP, PROC, PROCA1, PROCR, PRODH2, PROK2, PROKR1, PROM1, PROM2,
PRORP, PROS1, PROSER1, PROSER2, PROSER3, PROX1, PROZ, PRP4K, PRPF18, PRPF19, PRPF3, PRPF31, PRPF38A, PRPF38B, PRPF39, PRPF4, PRPF40A, PRPF40B, PRPF6, PRPF8, PRPH, PRPS1, PRPS2, PRPSAP1, PRPSAP2,
PRR11, PRR12, PRR13, PRR14, PRR14L, PRR15, PRR15L, PRR16, PRR18, PRR19, PRR22, PRR23C, PRR25, PRR27, PRR29, PRR3, PRR30, PRR34, PRR35, PRR36, PRR4, PRR5, PRR5-ARHGAP8, PRR5L, PRR7,
PRR9, PRRC1, PRRC2A, PRRC2B, PRRC2C, PRRG1, PRRG2, PRRG3, PRRG4, PRRT1, PRRT1B, PRRT2, PRRT3, PRRT4, PRRX1, PRRX2, PRSS12, PRSS16, PRSS2, PRSS21, PRSS22, PRSS23, PRSS27, PRSS3, PRSS33,
PRSS35, PRSS36, PRSS42P, PRSS45P, PRSS50, PRSS55, PRSS56, PRSS57, PRSS8, PRTFDC1, PRTG, PRTN3, PRUNE1, PRUNE2, PRX, PRXL2A, PRXL2B, PRXL2C, PSAP, PSAPL1, PSAT1, PSCA, PSD, PSD2, PSD3,
PSD4, PSEN1, PSEN2, PSENEN, PSG11, PSG6, PSG8, PSIP1, PSKH1, PSKH2, PSMA1, PSMA2, PSMA3, PSMA4, PSMA5, PSMA6, PSMA7, PSMA8, PSMB1, PSMB10, PSMB11, PSMB2, PSMB3, PSMB4, PSMB5,
PSMB6, PSMB7, PSMB8, PSMB9, PSMC1, PSMC2, PSMC3, PSMC3IP, PSMC4, PSMC5, PSMC6, PSMD1, PSMD11, PSMD12, PSMD13, PSMD14, PSMD2, PSMD3, PSMD5, PSMD6, PSMD7, PSMD8, PSMD9, PSME1, PSME2,
PSME3, PSME3IP1, PSME4, PSMF1, PSMG1, PSMG2, PSMG3, PSMG4, PSORS1C1, PSPH, PSRC1, PSTK, PSTPIP1, PSTPIP2, PTAFR, PTAR1, PTBP1, PTBP2, PTBP3, PTCD1, PTCD2, PTCD3, PTCH1, PTCH2, PTCHD1,
PTCHD3, PTCHD4, PTDSS1, PTDSS2, PTEN, PTER, PTF1A, PTGDR, PTGDR2, PTGDS, PTGER1, PTGER2, PTGER3, PTGER4, PTGES, PTGES2, PTGES3, PTGES3L, PTGFRN, PTGIR, PTGIS, PTGR1, PTGR2, PTGR3, PTGS1,
PTGS2, PTH1R, PTH2, PTH2R, PTHLH, PTK2, PTK2B, PTK6, PTK7, PTMA, PTMS, PTOV1, PTP4A1, PTP4A2, PTP4A3, PTPA, PTPDC1, PTPMT1, PTPN1, PTPN11, PTPN12, PTPN13, PTPN14, PTPN18, PTPN2,
PTPN21, PTPN22, PTPN23, PTPN3, PTPN4, PTPN5, PTPN6, PTPN7, PTPN9, PTPRA, PTPRB, PTPRCAP, PTPRD, PTPRE, PTPRF, PTPRG, PTPRH, PTPRJ, PTPRK, PTPRM, PTPRN, PTPRN2, PTPRO, PTPRQ, PTPRR,
PTPRS, PTPRT, PTPRU, PTPRZ1, PTRH1, PTRHD1, PTS, PTTG1, PTTG1IP, PTX3, PTX4, PUDP, PUF60, PUM1, PUM2, PUM3, PURA, PURB, PURG, PUS1, PUS10, PUS3, PUS7, PUS7L, PUSL1,
PVALB, PVALEF, PVR, PVRIG, PWP1, PWWP2A, PWWP2B, PWWP3A, PXDC1, PXDN, PXDNL, PXK, PXMP2, PXMP4, PXN, PXT1, PXYLP1, PYCARD, PYCR1, PYCR2, PYCR3, PYDC1, PYGB, PYGL, PYGM,
PYGO1, PYGO2, PYM1, PYROXD1, PYROXD2, PYURF, PYY, QARS1, QDPR, QKI, QNG1, QPCT, QPCTL, QPRT, QRFP, QRFPR, QRICH1, QRICH2, QRSL1, QSER1, QSOX1, QSOX2, QTGAL, QTMAN, QTRT1,
QTRT2, R3HCC1, R3HCC1L, R3HDM1, R3HDM2, R3HDM4, RAB10, RAB11A, RAB11B, RAB11FIP1, RAB11FIP2, RAB11FIP3, RAB11FIP4, RAB11FIP5, RAB12, RAB13, RAB14, RAB15, RAB17, RAB18, RAB1A, RAB1B, RAB20, RAB21, RAB22A,
RAB23, RAB24, RAB26, RAB27A, RAB27B, RAB28, RAB29, RAB2A, RAB2B, RAB30, RAB31, RAB32, RAB33A, RAB33B, RAB34, RAB35, RAB36, RAB37, RAB38, RAB39A, RAB3A, RAB3B, RAB3C, RAB3D, RAB3GAP1,
RAB3GAP2, RAB3IL1, RAB3IP, RAB40B, RAB40C, RAB42, RAB43, RAB4A, RAB4B, RAB5A, RAB5B, RAB5C, RAB5IF, RAB6A, RAB6B, RAB6C, RAB7A, RAB7B, RAB8A, RAB8B, RAB9A, RABAC1, RABEP1, RABEP2, RABEPK,
RABGAP1, RABGAP1L, RABGEF1, RABGGTA, RABGGTB, RABIF, RABL2A, RABL2B, RABL3, RABL6, RAC1, RAC2, RAC3, RACGAP1, RACK1, RAD1, RAD17, RAD21, RAD21L1, RAD23A, RAD23B, RAD50, RAD51, RAD51AP1, RAD51AP2,
RAD51B, RAD51C, RAD51D, RAD52, RAD54B, RAD54L, RAD54L2, RAD9A, RAD9B, RADIL, RAE1, RAET1E, RAET1G, RAET1L, RAF1, RAG1, RAI1, RAI14, RAI2, RALA, RALB, RALBP1, RALGAPA1, RALGAPA2, RALGAPB,
RALGDS, RALGPS1, RALGPS2, RALY, RALYL, RAMAC, RAMP1, RAMP2, RAMP3, RAN, RANBP1, RANBP10, RANBP17, RANBP2, RANBP3, RANBP6, RANBP9, RANGAP1, RANGRF, RAP1A, RAP1B, RAP1GAP, RAP1GAP2, RAP1GDS1, RAP2A,
RAP2B, RAP2C, RAPGEF1, RAPGEF2, RAPGEF3, RAPGEF4, RAPGEF5, RAPGEF6, RAPGEFL1, RAPH1, RAPSN, RARA, RARB, RARG, RARRES1, RARRES2, RARS1, RARS2, RASA1, RASA2, RASA3, RASAL1, RASAL2, RASAL3, RASD1,
RASD2, RASEF, RASGEF1A, RASGEF1B, RASGEF1C, RASGRF1, RASGRF2, RASGRP1, RASGRP2, RASGRP3, RASGRP4, RASIP1, RASL10A, RASL10B, RASL11A, RASL11B, RASL12, RASSF1, RASSF10, RASSF2, RASSF3, RASSF4, RASSF5, RASSF6, RASSF7,
RASSF8, RAVER1, RAVER2, RAX, RAX2, RB1, RB1CC1, RBAK, RBAK-RBAKDN, RBBP4, RBBP5, RBBP6, RBBP7, RBBP8, RBBP8NL, RBBP9, RBCK1, RBFA, RBFOX1, RBFOX2, RBFOX3, RBIS, RBKS, RBL1, RBL2,
RBM10, RBM12, RBM12B, RBM14, RBM15, RBM15B, RBM17, RBM18, RBM19, RBM20, RBM22, RBM23, RBM24, RBM25, RBM26, RBM27, RBM28, RBM3, RBM33, RBM34, RBM38, RBM39, RBM4, RBM41, RBM42,
RBM43, RBM44, RBM45, RBM46, RBM47, RBM48, RBM4B, RBM5, RBM6, RBM7, RBM8A, RBMS1, RBMS3, RBMX, RBMX2, RBMXL1, RBMXL2, RBP4, RBP5, RBP7, RBPJ, RBPJL, RBPMS, RBPMS2, RBSN,
RBX1, RC3H1, RC3H2, RCAN1, RCAN2, RCAN3, RCBTB1, RCBTB2, RCC1, RCC1L, RCC2, RCCD1, RCE1, RCHY1, RCL1, RCN1, RCN2, RCN3, RCOR1, RCOR2, RCOR3, RCSD1, RCVRN, RD3, RDH10,
RDH11, RDH12, RDH13, RDH14, RDH5, RDH8, RDM1, RDX, REC8, RECK, RECQL, RECQL4, RECQL5, REELD1, REEP1, REEP2, REEP3, REEP4, REEP5, REEP6, REL, RELA, RELB, RELCH, RELL1,
RELL2, RELN, RELT, REM1, REN, RENBP, REPIN1, REPS1, RER1, RERE, RERG, RERGL, RESF1, RESP18, REST, RET, RETREG1, RETREG2, RETREG3, RETSAT, REV1, REV3L, REX1BD, REXO1, REXO2,
REXO4, REXO5, RFC1, RFC2, RFC3, RFC4, RFC5, RFESD, RFFL, RFK, RFLNA, RFLNB, RFNG, RFPL2, RFPL3, RFT1, RFTN1, RFTN2, RFWD3, RFX1, RFX2, RFX3, RFX4, RFX5, RFX6,
RFX7, RFX8, RFXANK, RFXAP, RGCC, RGL1, RGL2, RGL3, RGL4, RGMA, RGMB, RGP1, RGPD8, RGR, RGS10, RGS11, RGS12, RGS14, RGS16, RGS19, RGS2, RGS20, RGS22, RGS3, RGS5,
RGS6, RGS7, RGS7BP, RGS8, RGS9, RGS9BP, RHBDD1, RHBDD2, RHBDD3, RHBDF1, RHBDF2, RHBDL1, RHBDL2, RHBDL3, RHBG, RHCE, RHCG, RHEB, RHEBL1, RHEX, RHNO1, RHO, RHOA, RHOB, RHOBTB1,
RHOBTB2, RHOBTB3, RHOC, RHOD, RHOF, RHOG, RHOJ, RHOQ, RHOT1, RHOT2, RHOV, RHOXF1, RHPN1, RHPN2, RIBC1, RIBC2, RIC1, RIC3, RIC8A, RIC8B, RICTOR, RIDA, RIF1, RIGI, RIIAD1,
RILP, RILPL1, RILPL2, RIMBP2, RIMKLA, RIMKLB, RIMOC1, RIMS1, RIMS2, RIMS3, RIMS4, RIN1, RIN2, RIN3, RING1, RINL, RINT1, RIOK1, RIOK2, RIOK3, RIOX1, RIOX2, RIPK1, RIPK2, RIPK4,
RIPOR1, RIPOR2, RIPOR3, RIPPLY2, RIPPLY3, RIT1, RITA1, RLBP1, RLF, RLIG1, RLIM, RLN3, RMC1, RMDN1, RMDN2, RMDN3, RMI1, RMI2, RMND1, RMND5A, RMND5B, RMP64, RNASE10, RNASE11, RNASE4,
RNASE7, RNASEH1, RNASEH2A, RNASEH2B, RNASEH2C, RNASEK, RNASEK-C17orf49, RNASEL, RNASET2, RND1, RND2, RND3, RNF10, RNF103, RNF11, RNF111, RNF112, RNF113A, RNF114, RNF115, RNF121, RNF122, RNF123, RNF125, RNF126,
RNF13, RNF130, RNF135, RNF138, RNF139, RNF14, RNF141, RNF144A, RNF144B, RNF145, RNF146, RNF149, RNF150, RNF151, RNF152, RNF157, RNF166, RNF167, RNF168, RNF169, RNF17, RNF170, RNF175, RNF180, RNF181,
RNF182, RNF183, RNF185, RNF187, RNF19A, RNF19B, RNF2, RNF20, RNF207, RNF208, RNF212, RNF212B, RNF213, RNF214, RNF215, RNF216, RNF217, RNF220, RNF222, RNF223, RNF224, RNF225, RNF227, RNF24, RNF25,
RNF26, RNF31, RNF32, RNF34, RNF38, RNF39, RNF4, RNF40, RNF41, RNF43, RNF44, RNF5, RNF6, RNF7, RNF8, RNFT1, RNFT2, RNGTT, RNH1, RNLS, RNMT, RNPEP, RNPEPL1, RNPS1, RO60,
ROBO1, ROBO2, ROBO3, ROBO4, ROCK1, ROCK2, ROGDI, ROM1, ROMO1, ROPN1, ROPN1L, ROR1, ROR2, RORA, RORB, RORC, RP1, RP1L1, RP2, RP9, RPA1, RPA2, RPA3, RPAIN, RPAP1,
RPAP2, RPAP3, RPEL1, RPF1, RPF2, RPGR, RPGRIP1, RPGRIP1L, RPH3A, RPH3AL, RPIA, RPL10, RPL10A, RPL11, RPL12, RPL13, RPL13A, RPL14, RPL15, RPL17, RPL17-C18orf32, RPL18, RPL18A, RPL19, RPL21,
RPL22, RPL22L1, RPL23, RPL23A, RPL24, RPL26, RPL26L1, RPL27, RPL28, RPL29, RPL3, RPL30, RPL31, RPL32, RPL35, RPL36, RPL36A, RPL36A-HNRNPH2, RPL36AL, RPL37, RPL37A, RPL38, RPL39, RPL39L, RPL3L,
RPL4, RPL5, RPL6, RPL7, RPL7A, RPL8, RPL9, RPLP0, RPLP1, RPLP2, RPN1, RPN2, RPP14, RPP21, RPP25L, RPP30, RPP38-DT, RPP40, RPRD1A, RPRD1B, RPRD2, RPRM, RPS10, RPS10-NUDT3, RPS11,
RPS12, RPS13, RPS14, RPS15, RPS15A, RPS16, RPS17, RPS18, RPS19, RPS19BP1, RPS2, RPS20, RPS21, RPS23, RPS24, RPS25, RPS26, RPS27, RPS27A, RPS27L, RPS28, RPS29, RPS3, RPS3A, RPS4X,
RPS5, RPS6, RPS6KA1, RPS6KA2, RPS6KA3, RPS6KA4, RPS6KA5, RPS6KB1, RPS6KB2, RPS6KC1, RPS6KL1, RPS7, RPS8, RPS9, RPSA, RPTOR, RPUSD1, RPUSD2, RPUSD3, RPUSD4, RRAD, RRAGA, RRAGB, RRAGC, RRAS,
RRAS2, RRBP1, RREB1, RRM1, RRM2, RRM2B, RRN3, RRP1, RRP12, RRP15, RRP1B, RRP36, RRP7A, RRP8, RRP9, RRS1, RSAD1, RSAD2, RSBN1, RSBN1L, RSF1, RSL1D1, RSL24D1, RSPH1, RSPH14,
RSPH3, RSPH4A, RSPH6A, RSPH9, RSPO1, RSPO2, RSPO3, RSPRY1, RSRC1, RSRC2, RSRP1, RSU1, RTBDN, RTCA, RTCB, RTEL1, RTEL1-TNFRSF6B, RTF1, RTF2, RTKN, RTKN2, RTL10, RTL3, RTL5, RTL8A,
RTL8B, RTL8C, RTL9, RTN1, RTN2, RTN3, RTN4, RTN4IP1, RTN4R, RTN4RL1, RTN4RL2, RTP1, RTP5, RTRAF, RTTN, RUBCN, RUBCNL, RUFY1, RUFY2, RUFY3, RUFY4, RUNDC1, RUNDC3A, RUNDC3B, RUNX1,
RUNX1T1, RUNX2, RUNX3, RUSC1, RUSC2, RUSF1, RUVBL1, RUVBL2, RWDD1, RWDD2A, RWDD2B, RWDD3, RWDD4, RXFP1, RXFP3, RXFP4, RXRA, RXRB, RXRG, RXYLT1, RYBP, RYK, RYR1, RYR2, RYR3,
S100A1, S100A10, S100A11, S100A12, S100A13, S100A14, S100A16, S100A2, S100A3, S100A4, S100A5, S100A6, S100A8, S100A9, S100B, S100PBP, S1PR1, S1PR2, S1PR3, S1PR4, S1PR5, SAA1, SAA2, SAA2-SAA4, SAA4,
SAAL1, SAC3D1, SACK1A, SACK1B, SACK1C, SACK1D, SACK1E, SACK1F, SACK1G, SACK1H, SACM1L, SACS, SAE1, SAFB, SAFB2, SAG, SALL1, SALL2, SALL3, SALL4, SAMD10, SAMD11, SAMD12, SAMD13, SAMD14,
SAMD15, SAMD3, SAMD4A, SAMD4B, SAMD5, SAMD8, SAMD9, SAMM50, SAMTOR, SANBR, SAP130, SAP18, SAP25, SAP30, SAP30BP, SAP30L, SAPCD1, SAPCD2, SAR1A, SAR1B, SARAF, SARDH, SARM1, SARS1, SARS2,
SART1, SART3, SASH1, SASS6, SAT1, SAT2, SATB1, SATB2, SAV1, SAXO1, SAXO2, SAXO4, SAXO5, SAXO6, SAYSD1, SBDS, SBF1, SBF2, SBK1, SBK2, SBK3, SBNO1, SBNO2, SBSN, SBSPON,
SC5D, SCAF1, SCAF11, SCAF4, SCAF8, SCAI, SCAMP1, SCAMP2, SCAMP3, SCAMP4, SCAMP5, SCAND1, SCAND3, SCAP, SCAPER, SCARA3, SCARA5, SCARB1, SCARB2, SCARF1, SCARF2, SCCPDH, SCD, SCD5, SCFD1,
SCFD2, SCG2, SCG3, SCG5, SCGB1D2, SCGB2B2, SCGB3A1, SCGN, SCHIP1, SCIN, SCLT1, SCLY, SCMH1, SCN11A, SCN1B, SCN2A, SCN2B, SCN3A, SCN3B, SCN4A, SCN4B, SCN5A, SCN8A, SCN9A, SCNN1A,
SCNN1B, SCNN1D, SCNN1G, SCO1, SCO2, SCOC, SCP2, SCPEP1, SCRIB, SCRN1, SCRN2, SCRN3, SCRT1, SCRT2, SCUBE1, SCUBE2, SCUBE3, SCX, SCYGR1, SCYL1, SCYL2, SDAD1, SDC1, SDC2, SDC3,
SDC4, SDCBP, SDCBP2, SDCCAG8, SDE2, SDF2, SDF2L1, SDF4, SDHA, SDHAF1, SDHAF2, SDHAF3, SDHB, SDHC, SDHD, SDK1, SDK2, SDR16C5, SDR39U1, SDR42E1, SDR9C7, SDS, SDSL, SEC11A, SEC11C,
SEC13, SEC14L1, SEC14L2, SEC14L3, SEC14L4, SEC14L5, SEC14L6, SEC16A, SEC16B, SEC22A, SEC22B, SEC22C, SEC23A, SEC23B, SEC23IP, SEC24A, SEC24B, SEC24C, SEC24D, SEC31A, SEC31B, SEC61A1, SEC61A2, SEC61B, SEC61G,
SEC62, SEC63, SECISBP2, SECISBP2L, SECTM1, SEH1L, SEL1L2, SEL1L3, SELENBP1, SELENOF, SELENOH, SELENOI, SELENOK, SELENOM, SELENON, SELENOO, SELENOP, SELENOS, SELENOT, SELENOV, SELENOW, SELL, SELPLG, SEM1, SEMA3A,
SEMA3B, SEMA3C, SEMA3D, SEMA3E, SEMA3F, SEMA3G, SEMA4A, SEMA4B, SEMA4C, SEMA4D, SEMA4F, SEMA4G, SEMA5A, SEMA5B, SEMA6A, SEMA6B, SEMA6C, SEMA6D, SEMA7A, SENP1, SENP2, SENP3, SENP3-EIF4A1, SENP5, SENP6,
SENP8, SEPHS1, SEPSECS, SEPTIN1, SEPTIN10, SEPTIN11, SEPTIN2, SEPTIN3, SEPTIN4, SEPTIN5, SEPTIN7, SEPTIN8, SEPTIN9, SERAC1, SERBP1, SERF2, SERGEF, SERHL2, SERINC1, SERINC2, SERINC3, SERINC4, SERINC5, SERP1, SERP2,
SERPINA1, SERPINA12, SERPINA3, SERPINA5, SERPINB1, SERPINB10, SERPINB11, SERPINB13, SERPINB2, SERPINB5, SERPINB6, SERPINB7, SERPINB8, SERPINB9, SERPINE1, SERPINE2, SERPINF1, SERPING1, SERPINH1, SERPINI1, SERTAD1, SERTAD2, SERTAD3, SERTAD4, SERTM1,
SESN1, SESN2, SESTD1, SET, SETBP1, SETD1A, SETD1B, SETD2, SETD3, SETD4, SETD5, SETD6, SETD7, SETD9, SETDB2, SETMAR, SETSIP, SETX, SEZ6, SEZ6L, SEZ6L2, SF1, SF3A1, SF3A2, SF3A3,
SF3B1, SF3B2, SF3B3, SF3B4, SF3B5, SF3B6, SFI1, SFMBT1, SFMBT2, SFN, SFR1, SFRP1, SFRP4, SFRP5, SFSWAP, SFT2D1, SFT2D2, SFT2D3, SFTA2, SFTA3, SFTPA1, SFTPB, SFTPC, SFTPD, SFXN1,
SFXN2, SFXN3, SFXN4, SFXN5, SGCA, SGCB, SGCE, SGCG, SGF29, SGIP1, SGK1, SGK2, SGK3, SGMS1, SGMS2, SGO1, SGO2, SGPL1, SGPP1, SGSH, SGSM1, SGSM2, SGSM3, SGTA, SGTB,
SH2B1, SH2B2, SH2B3, SH2D1A, SH2D2A, SH2D3A, SH2D3C, SH2D4A, SH2D4B, SH2D5, SH2D6, SH2D7, SH3BGR, SH3BGRL, SH3BGRL2, SH3BGRL3, SH3BP1, SH3BP2, SH3BP4, SH3BP5, SH3BP5L, SH3D19, SH3GL1, SH3GL2, SH3GL3,
SH3GLB1, SH3GLB2, SH3KBP1, SH3PXD2A, SH3PXD2B, SH3RF1, SH3RF2, SH3RF3, SH3TC1, SH3TC2, SH3YL1, SHANK1, SHANK2, SHANK3, SHARPIN, SHB, SHBG, SHC1, SHC2, SHC3, SHC4, SHCBP1, SHCBP1L, SHD, SHE,
SHF, SHFL, SHH, SHISA2, SHISA3, SHISA4, SHISA5, SHISA6, SHISA7, SHISA8, SHISA9, SHISAL1, SHISAL2A, SHISAL2B, SHKBP1, SHLD1, SHLD2, SHLD3, SHMT1, SHMT2, SHOC1, SHOC2, SHOX, SHOX2, SHPK,
SHPRH, SHQ1, SHROOM1, SHROOM2, SHROOM3, SHTN1, SIAE, SIAH1, SIAH2, SIAH3, SIDT1, SIDT2, SIGIRR, SIGLEC1, SIGLEC12, SIGLEC15, SIGLEC7, SIGLEC9, SIGLECL1, SIGMAR1, SIK2, SIK3, SIKE1, SIL1, SIM1,
SIM2, SIN3A, SIN3B, SINHCAF, SIPA1, SIPA1L1, SIPA1L2, SIPA1L3, SIRAL1, SIRAL2, SIRPA, SIRPB1, SIRT1, SIRT2, SIRT3, SIRT4, SIRT5, SIRT6, SIRT7, SIT1, SIVA1, SIX2, SIX4, SIX5, SKA1,
SKA2, SKA3, SKAP1, SKAP2, SKI, SKIC2, SKIC3, SKIC8, SKIDA1, SKIL, SKOR1, SKOR2, SKP1, SKP2, SLA, SLA2, SLAIN1, SLAIN2, SLAMF9, SLBP, SLC10A3, SLC10A4, SLC10A5, SLC10A7, SLC11A1,
SLC11A2, SLC12A1, SLC12A2, SLC12A3, SLC12A4, SLC12A5, SLC12A6, SLC12A7, SLC12A8, SLC12A9, SLC13A3, SLC13A4, SLC13A5, SLC14A1, SLC15A1, SLC15A2, SLC15A3, SLC15A4, SLC16A1, SLC16A11, SLC16A13, SLC16A14, SLC16A2, SLC16A3, SLC16A5,
SLC16A6, SLC16A7, SLC16A8, SLC16A9, SLC17A1, SLC17A3, SLC17A5, SLC17A7, SLC17A8, SLC17A9, SLC18A2, SLC18A3, SLC18B1, SLC19A1, SLC19A2, SLC19A3, SLC1A1, SLC1A2, SLC1A3, SLC1A4, SLC1A5, SLC1A6, SLC1A7, SLC20A1, SLC20A2,
SLC22A1, SLC22A11, SLC22A15, SLC22A16, SLC22A17, SLC22A2, SLC22A23, SLC22A3, SLC22A31, SLC22A4, SLC22A5, SLC22A8, SLC23A1, SLC23A2, SLC24A1, SLC24A2, SLC24A3, SLC24A4, SLC25A1, SLC25A10, SLC25A11, SLC25A12, SLC25A13, SLC25A15, SLC25A16,
SLC25A17, SLC25A18, SLC25A19, SLC25A2, SLC25A20, SLC25A21, SLC25A22, SLC25A23, SLC25A24, SLC25A25, SLC25A26, SLC25A27, SLC25A28, SLC25A29, SLC25A3, SLC25A30, SLC25A32, SLC25A33, SLC25A34, SLC25A35, SLC25A36, SLC25A37, SLC25A39, SLC25A4, SLC25A40,
SLC25A42, SLC25A43, SLC25A44, SLC25A45, SLC25A47, SLC25A48, SLC25A5, SLC25A51, SLC25A52, SLC25A6, SLC26A1, SLC26A10P, SLC26A11, SLC26A2, SLC26A4, SLC26A5, SLC26A6, SLC26A8, SLC26A9, SLC27A1, SLC27A2, SLC27A3, SLC27A4, SLC27A5, SLC27A6,
SLC28A2, SLC28A3, SLC29A1, SLC29A2, SLC29A3, SLC29A4, SLC2A1, SLC2A10, SLC2A11, SLC2A13, SLC2A2, SLC2A4, SLC2A4RG, SLC2A5, SLC2A6, SLC2A8, SLC2A9, SLC30A1, SLC30A10, SLC30A2, SLC30A3, SLC30A4, SLC30A5, SLC30A6, SLC30A7,
SLC31A1, SLC31A2, SLC32A1, SLC33A1, SLC33A2, SLC34A1, SLC34A2, SLC34A3, SLC35A1, SLC35A2, SLC35A3, SLC35A4, SLC35A5, SLC35B1, SLC35B2, SLC35B3, SLC35B4, SLC35C1, SLC35D1, SLC35D2, SLC35D3, SLC35D4, SLC35E1, SLC35E2B, SLC35E3,
SLC35E4, SLC35F1, SLC35F2, SLC35F3, SLC35F5, SLC35F6, SLC35G1, SLC35G2, SLC35G6, SLC35H1, SLC36A1, SLC36A2, SLC36A4, SLC37A1, SLC37A2, SLC37A3, SLC38A1, SLC38A10, SLC38A11, SLC38A12, SLC38A2, SLC38A3, SLC38A4, SLC38A5, SLC38A6,
SLC38A7, SLC38A8, SLC38A9, SLC39A1, SLC39A10, SLC39A11, SLC39A13, SLC39A14, SLC39A2, SLC39A3, SLC39A4, SLC39A5, SLC39A6, SLC39A7, SLC39A9, SLC3A2, SLC40A1, SLC41A1, SLC41A2, SLC41A3, SLC43A1, SLC43A2, SLC43A3, SLC44A1, SLC44A2,
SLC44A3, SLC44A4, SLC45A1, SLC45A3, SLC45A4, SLC46A1, SLC46A2, SLC46A3, SLC47A1, SLC47A2, SLC48A1, SLC49A3, SLC49A4, SLC4A1, SLC4A10, SLC4A11, SLC4A1AP, SLC4A2, SLC4A3, SLC4A4, SLC4A5, SLC4A7, SLC4A8, SLC4A9, SLC50A1,
SLC51A, SLC51B, SLC52A1, SLC52A2, SLC52A3, SLC5A1, SLC5A10, SLC5A11, SLC5A2, SLC5A3, SLC5A5, SLC5A6, SLC5A7, SLC60A1, SLC60A2, SLC61A1, SLC66A1, SLC66A1LP, SLC66A2, SLC66A3, SLC67A1, SLC67A1-AS, SLC67A2, SLC68A1, SLC6A1,
SLC6A11, SLC6A12, SLC6A13, SLC6A14, SLC6A15, SLC6A16, SLC6A17, SLC6A19, SLC6A2, SLC6A20, SLC6A3, SLC6A4, SLC6A5, SLC6A6, SLC6A7, SLC6A8, SLC6A9, SLC71A1, SLC71A2, SLC71A3P, SLC75A1, SLC7A1, SLC7A10, SLC7A11, SLC7A13,
SLC7A2, SLC7A5, SLC7A6, SLC7A6OS, SLC7A7, SLC7A8, SLC7A9, SLC8A1, SLC8A2, SLC8A3, SLC8B1, SLC9A1, SLC9A2, SLC9A3, SLC9A5, SLC9A6, SLC9A7, SLC9A8, SLC9A9, SLC9B1, SLC9B2, SLC9C1, SLC9C2, SLC9D1, SLCO1A2,
SLCO1B7, SLCO2A1, SLCO2B1, SLCO3A1, SLCO4A1, SLCO4C1, SLCO5A1, SLF1, SLF2, SLFN11, SLFN12, SLFN13, SLFN5, SLFNL1, SLIRP, SLIRP-OT1, SLIT1, SLIT2, SLIT3, SLITRK2, SLITRK4, SLITRK5, SLITRK6, SLMAP, SLN,
SLPI, SLTM, SLU7, SLURP1, SLURP2, SLX4, SLX4IP, SLX9, SMAD1, SMAD2, SMAD3, SMAD4, SMAD5, SMAD6, SMAD7, SMAD9, SMAGP, SMAP1, SMAP2, SMARCA2, SMARCA4, SMARCA5, SMARCAD1, SMARCAL1, SMARCB1,
SMARCC1, SMARCC2, SMARCD1, SMARCD2, SMARCD3, SMARCE1, SMC1B, SMC2, SMC3, SMC4, SMC5, SMC6, SMCHD1, SMCO2, SMCO3, SMCO4, SMCR8, SMDT1, SMG1, SMG5, SMG6, SMG7, SMG8, SMG9, SMIM1,
SMIM10L1, SMIM10L2A, SMIM10L2B, SMIM12, SMIM13, SMIM14, SMIM15, SMIM19, SMIM2, SMIM20, SMIM22, SMIM23, SMIM24, SMIM26, SMIM29, SMIM30, SMIM32, SMIM39, SMIM43, SMIM5, SMIM7, SMIM8, SMKR1, SMNDC1, SMO,
SMOX, SMPD1, SMPD2, SMPD3, SMPD4, SMPDL3A, SMPDL3B, SMS, SMTN, SMTNL2, SMU1, SMUG1, SMURF1, SMURF2, SMYD1, SMYD2, SMYD3, SMYD4, SMYD5, SNAI1, SNAI2, SNAI3, SNAP23, SNAP25, SNAP29,
SNAP47, SNAP91, SNAPC1, SNAPC2, SNAPC3, SNAPC4, SNAPC5, SNAPIN, SNCA, SNCAIP, SNCB, SNCG, SND1, SNED1, SNF8, SNN, SNORC, SNPH, SNRK, SNRNP200, SNRNP25, SNRNP27, SNRNP35, SNRNP40, SNRNP48,
SNRNP70, SNRPA, SNRPA1, SNRPB, SNRPB2, SNRPC, SNRPD1, SNRPD2, SNRPD3, SNRPE, SNRPF, SNRPG, SNRPN, SNTA1, SNTB1, SNTB2, SNTG1, SNTG2, SNU13, SNUPN, SNURF, SNX1, SNX10, SNX11, SNX12,
SNX13, SNX14, SNX15, SNX16, SNX17, SNX18, SNX19, SNX2, SNX21, SNX22, SNX24, SNX25, SNX27, SNX29, SNX3, SNX30, SNX31, SNX32, SNX33, SNX4, SNX5, SNX6, SNX7, SNX8, SNX9,
SOAT1, SOAT2, SOBP, SOCS1, SOCS2, SOCS3, SOCS4, SOCS5, SOCS6, SOCS7, SOD1, SOD2, SOD3, SOFU1, SOHLH1, SOHLH2, SON, SORBS1, SORBS2, SORBS3, SORCS1, SORCS2, SORCS3, SORD, SORL1,
SORT1, SOS1, SOS2, SOST, SOWAHA, SOWAHB, SOWAHC, SOWAHD, SOX1, SOX10, SOX11, SOX12, SOX13, SOX18, SOX2, SOX21, SOX3, SOX5, SOX6, SOX7, SOX8, SOX9, SP1, SP100, SP110,
SP140, SP140L, SP2, SP3, SP4, SP5, SP6, SP7, SP8, SPA17, SPAAR, SPACA1, SPACA3, SPACA5, SPACA6, SPACA9, SPACDR, SPAG1, SPAG16, SPAG17, SPAG4, SPAG5, SPAG6, SPAG7, SPAG8,
SPAG9, SPARC, SPARCL1, SPART, SPAST, SPATA1, SPATA12, SPATA13, SPATA17, SPATA18, SPATA2, SPATA20, SPATA21, SPATA22, SPATA24, SPATA2L, SPATA3, SPATA31A6, SPATA31G1, SPATA32, SPATA33, SPATA4, SPATA6, SPATA7, SPATC1,
SPATC1L, SPATS1, SPATS2, SPATS2L, SPC24, SPC25, SPCS1, SPCS2, SPCS3, SPDL1, SPDYA, SPDYE4, SPECC1, SPECC1L, SPEF1, SPEF2, SPEG, SPEM1, SPEM3, SPEN, SPESP1, SPG11, SPG21, SPG7, SPHK1
